GO term: 1-phosphatidyl-1D-myo-inositol 4,5-bisphosphate catabolic process
Species: Homo sapiens
Database: Gene Ontology annotations
Description: The chemical reactions and pathways resulting in the breakdown of 1-phosphatidyl-1D-myo-inositol 4,5-bisphosphate.
Identifier: GO:1902634
Synonyms: 1-phosphatidyl-1D-myo-inositol 4,5-bisphosphate breakdown; 1-phosphatidyl-1D-myo-inositol 4,5-bisphosphate catabolism; 1-phosphatidyl-1D-myo-inositol 4,5-bisphosphate degradation
Parent terms: is a glycerophospholipid catabolic process; is a 1-phosphatidyl-1D-myo-inositol 4,5-bisphosphate metabolic process
Aspect: biological process
Evidence codes: IDA direct assay

Genes annotated directly (1):
- SYNJ1 (synaptojanin 1): involved in, IDA PMID:33349335
